Organism: Homo sapiens
Source: Harmonizome dataset CCLE Cell Line Gene CNV Profiles
Set type: cell line
Association: gene-cell line associations by copy number variation of gene across cell lines
Measurement: copy number variation by microarray

High copy number (364):
PPP6R3, LTO1, FGF19, TESMIN, IGHMBP2, GAL, MRPL21, PC, CCND1, CPT1A, MYEOV, FBXW10B, TRIM16, HERC2P3, NBEAP1, BAGE, BAGE4, BAGE3, BAGE2, CHEK2P2, REREP3, OR4N4, OR4M2, OR4N3P, RFPL4A,
FHIT, LOC646214, AP3B1, CXADRP2, DOCK8, FAM66C, TFRC, LOC727924, RHD, KIR2DL1, KIR2DS4, LRRC4C, MEP1A, KIR3DL2, MRGPRD, NCKAP5, MRGPRF, XKR6, NOTCH2NLA, FAM86EP, KDELR1, SYNGR4, NTN5, CYTH2, CA11,
DBP, SPHK2, RPL18, SACK1E, SPACA4, LMTK3, BCAT2, FUT2BP, C19orf73, LIN7B, CGB1, CGB2, SNAR-G1, CGB5, SNAR-G2, CGB7, CGB8, NTF4, EMP3, PLA2G4C, CABP5, ODAD1, TMEM143, ZNF114, CARD8-AS1,
LIG1, NUCB1, SNAR-C4, SNAR-C3, SNAR-A13, SNAR-A1, SNAR-C1, SNAR-C2, SNAR-A2, SNAR-C5, SNAR-A12, FTL, BAX, DHDH, KCNJ14, GRWD1, GRIN2D, TPRX1, CRX, SULT2A1, HSD17B14, RASIP1, MAMSTR, IZUMO1, FUT1,
FGF21, FUT2, LOC100288069, HRC, TRPM4, PPFIA3, RUVBL2, CGB3, LHB, SNRNP70, GYS1, KCNA7, ELSPBP1, CARD8, BSPH1, EHD2, SELENOW, PLEKHA4, PPP1R15A, GOLGA8IP, MIR3191, MIR3190, MIR4324, MEIS3, DHX34,
TPCN2, BICRA, C5AR2, C5AR1, BBC3, INAFM1, CCDC9, TULP2, CD37, DKKL1, TEAD2, NAPSA, KCNC3, FAM41C, SIGLEC16, KLK5, KLK6, KLK7, KLK4, LINC00115, SNAR-B1, SNAR-B2, SNAR-D, GPR32, MYBPC2,
CROCCP3, ASPDH, LRRC4B, POLD1, NR1H2, JOSD2, SPIB, SYT3, EMC10, GARIN5A, C19orf81, SNAR-F, ZNF473, SNORD88C, SNORD88A, ACP4, C19orf48P, SNORD88B, FAM86FP, TMEM277P, KLK1, FAM90A1, ARHGAP35, TMEM160, SIGLEC11,
SLC6A16, CEP112, MYH14, IZUMO2, NBPF3, KPTN, ZNF541, NAPSB, KLK12, KLK10, KLK9, KLK11, KLK8, CTU1, KLK3, KLKP1, KLK2, LINC01128, CLEC11A, SHANK1, ZC3H4, SAE1, NPAS1, SIGLEC17P, CROCCP2,
SIGLEC7, SIGLECL1, CD33, FLT3LG, SLC17A7, PTH2, GFY, ALDH16A1, PIH1D1, KASH5, SLC8A2, NAPA-AS1, NAPA, TSPY8, TSPY1, KLK14, KLK13, FAM197Y2, FAM197Y5, TSPY3, TSPY4, MIR4749, PNKP, AP2S1, BTN2A3P,
ZNF473CR, SIGLEC9, SNAR-E, IGLON5, MIR150, RPS11, SNORD35A, SNORD35B, SNORD34, SNORD32A, RPL13A, SNORD33, PRRG2, RRAS, PRR12, SIGLEC8, CALM3, PNMA8B, PPP5D1P, VRK3, FUZ, PTOV1-AS1, MED25, PTOV1, MIR5088,
ADM5, VSIG10L, CLDND2, NKG7, LIM2, ETFB, C19orf84, LOC100129083, SIGLEC10, BMS1P20, SCAF1, IRF3, FKRP, STRN4, DACT3, GNG8, PTGIR, DACT3-AS1, SLC1A5, GIPR, MIR642B, MIR642A, QPCTL, SNRPD2, NOSIP,
MIR330, EML2-AS1, EML2, CEACAM18, PNMA8A, CCDC8, KLK15, BTN3A3, AP2A1, ZNF221, CPT1C, KIR3DL1, NOP53, SNORD23, PRMT1, MIR4751, ATF5, ZNF226, PRKD2, MIR320E, ZNF233, BCL2L12, DMWD, FBXO46, SIX5,
LOC388553, DMPK, FCGRT, VASP, PPM1N, OPA3, FOSB, GPR4, RTN2, ZNF595, SIGLEC6, SIGLEC12, TBC1D17, AKT1S1, MIR4750, ZNF222, ZNF223, ZNF284, ZNF234, NBPF1, TSKS, LINC01530, ZNF155, ZNF45, LOC100505715,
ZNF404, NUP62, ZNF227, ZNF235, ZNF112, SYMPK, NANOS2, NOVA2, MIR769, PGLYRP1, RSPH6A, CCDC61, RCN3, ERCC1, POLR1G, CXCL17, LIPE, CNFN, CIC, PAFAH1B3, PRR19, MEGF8, TMEM145, MARK4, CKM,
KLC3, ZNF175, GOLGA8EP, PSG9, ERCC2, LOC100379224, ZNF225, ZNF224, BBS9, ZNF230, IRGC, BLOC1S3, EXOC3L2, ZNF283

Low copy number (1247):
TRIM7, MAML2, FGF4, MEAK7, CMIP, BANP, CTTN, MIR548K, FADD, PPFIA1, FZD6, EXOG, NTAN1, FGF3, OPCML, SPATA6L, FTO, ANO1, CDRT15P3, FAM86C1P, ZNF469, LAMTOR1, FOLR3, MIR3165, FOLR1,
LOC100129216, PHOX2A, INPPL1, FOLR2, MIR139, STARD10, MIR4692, ATG16L2, ARAP1, TPBGL, OR2AT4, MIR326, SNORD15B, SNORD15A, KLHL35, RPS3, MIR4696, ARRB1, LIPT2, IRX6, POLD3, KCNE3, UCP2, UCP3, IRX5,
CRNDE, DNAJB13, IRX3, COA4, P4HA3, GDPD5, SERPINH1, MRPL48, MOGAT2, LOC283214, PGM2L1, KCTD21, KCTD14, OMP, CLNS1A, AAMDC, GDPD4, INTS4, THAP12, WNT11, P2RY6, RELT, FAM168A, PLEKHB1, LOC100130700,
LOC146481, PPME1, RNF169, NEU3, SPCS2, SMU1, DNAJA1, NFX1, CHMP5, AQP7, BAG1, SPINK4, SUGT1P1, ANKRD18B, AKTIP, LOC643802, OSTC, CYLD, SALL1, GUCA1C, PAAF1, CREB3, TLN1, TPM2, CA9,
MSMP, GBA2, NPR2, RGP1, SPAG8, FAM221B, HINT2, CCDC107, SIT1, RMRP, ARHGEF39, HRCT1, SPAAR, OR13J1, TMEM8B, TESK1, MIR4667, CD72, GMEB2, PRSS3, FOXL1, MAP1LC3B, ANOS1, OR2S2, CIMIP2B,
FLJ42102, KRTAP5-10, KRTAP5-11, KRTAP5-8, KRTAP5-9, KRTAP5-7, DHCR7, NADSYN1, AQP11, MYO7A, GAR1, RNF121, IL18BP, LOC100133315, RRH, CLPB, PITX2, ENPEP, CFI, PDE2A, DCAF12, SLCO2B1, GALM, NDUFC2-KCTD14, NDUFC2,
THRSP, FCHSD2, C2CD3, DGAT2, MAP6, B3GNT6, ALG8, TSKU, RSF1, GAB2, ARHGEF17, P2RY2, NARS2, JPH3, CA5A, SHANK2-AS1, RAB6A, GNRHR, UBA6-DT, UBA6, ATP8B5P, SPATA31F2P, STAP1, UBAP1, DNAJB5,
FANCG, ATOSB, VCP, STOML2, PHF24, PIGO, SPATA31G1, SPATA31F1, CCL21, CCL19, CCL27, IL11RA, CNTFR-AS1, XRRA1, SLC7A5, B4GALT1, AQP3, RBFOX1, ANXA2P2, PTENP1, NOL6, RPP25L, SIGMAR1, TOX3, RPGRIP1L,
TP63, DYNC1H1, LEF1-AS1, ETNPPL, RPL34, NOD2, CNEP1R1, ADCY7, SNX20, HEATR3, BRD7, LINC00919, SNORD121A, C16orf95, LRTOMT, ANAPC15, LRIT3, NUMA1, CHRDL2, MYORG, SPMIP6, NUDT2, CAPN5, USP35, EMSY,
GALT, KLHDC4, PAK1, CNTN5, APTX, UNC13B, KIF24, CISD2, ENHO, DNAI1, FAM219A, CENPE, AMBN, MUC7, GC, UGT2B4, CCIN, RECK, FDCSP, ODAM, GNE, LINC01216, YTHDC1, UVRAG, EPHA5-AS1,
SNORA70E, DDIAS, FAM181B, CCDC90B, PCF11, RAB30-DT, RAB30, DNAJB14, H2AZ1, ADH7, LOC256880, MTTP, DAPP1, DDIT4L, LAMTOR3, ADH1B, TRMT10A, C4orf17, SGMS2, CYP2U1, HADH, LINC02911, NKX6-1, MIR3664, VWF,
PLA2G12A, CASP6, SEC24B-AS1, SPP1, HERC5, HERC6, PYURF, PIGY, CXCL1, NAP1L5, FAM13A-AS1, PF4, CXCL3, CXCL5, CXCL6, PPBP, PPBPP2, CXCL8, GUCY2EP, LRRC32, CABS1, OPRPN, TMPRSS11GP, DCK, TMPRSS11A,
PPP3CA-DT, RNF38, NPNT, AIMP1, ALB, CENPC, BDH2, LOC728040, UTP3, JCHAIN, ENAM, PRCP, CSN2, CSN1S1, CLTA, FTLP10, TMPRSS11B, TMPRSS11BNL, HTN1, HTN3, CSN1S2BP, STATH, SULT1B1, PRR27, MIR708,
MIR5579, GRSF1, TERT, WDFY3-AS2, SLC9B2, ANKRD42, DCTN3, ARID3C, MIR3684, EIF4E, IBSP, DMP1, METAP1, ADH1A, NUDT9, PCNAP1, ADH5, ADH4, CASC16, PDCL2, NMU, CLOCK, COX18, LOC441025, MOB1B,
MIR4300, TENT4B, CDS1, PAPSS1, UBE2R2, ZCCHC14, OR52N1, OR52N5, PLCB1, ACER3, HSP90AB3P, PKD2, PF4V1, EED, HIKESHI, GPRIN3, CXCL2, CCDC81, TIGD2, HSD17B11, TACR3, MIR548AL, NAA11, GK2, GIMD1,
AFP, FZD4, OR7E2P, NAALAD2, CHORDC1, TMPRSS11D, TMEM215, PCCB, SLC39A8, INTS12, TRIM77, SLC9B1, CCDC89, SULT1E1, CSN1S2AP, MANBA, UGT2B11, UGT2A3, HERC3, MIR4451, PRSS23, DSPP, SPARCL1, MEPE, ADH6,
PRDM8, EPGN, MIR4492, RPL23AP64, UPK2, FOXR1, GRM5-AS1, SEC24B, MELK, PEBP4, NKD1, RBL2, CXXC4, ODAPH, RCHY1, THAP6, CDKL2, NTM, BMPER, MYOF, WDFY3, TAF1L, PPM1K, COQ2, HPSE,
PICALM, ENOPH1, HNRNPDL, TMEM150C, LINC00575, EMCN, KLHL8, SNCA-AS1, MMRN1, HSD17B13, PAQR3, BMP2K, DEFB108B, DKK2, LOC100506368, SLC4A4, AFM, CNTFR, CREBZF, TMEM126A, TMEM126B, MIR4490, AMTN, NFKB1, ART3,
STBD1, NUP54, CXCL9, CXCL11, CXCL10, SCARB2, PPEF2, SDAD1, NAAA, MIR4450, PDHA2, CTSC, SLC36A4, VPS11, HMBS, H2AX, C2CD2L, DPAGT1, FAM76B, HYOU1, CEP57, SLC37A4, MIR3656, TRAPPC4, RPS25,
CENATAC, ARCN1, DDX6, USO1, LOC100507053, SOWAHB, PCAT4, CHD9, FGF5, AREG, LEF1, CRACD, CEP135, COL25A1, MIR4540, MIR4475, LINC00989, UBAP2, FOLH1B, RUSC2, BMP3, RASGEF1B, MCUB, NTRK3, MRPL1,
CCNG2, TRIM64, PLAC8, G3BP2, HELQ, MRPS18C, GPAT3, ABRAXAS1, MIR575, TECRL, MIR5705, TMEM135, VSTM5, MED17, ANXA3, HEPHL1, LOC100506746, C4orf36, SLC10A6, IZUMO1R, GSTCD, RASSF6, CSN3, GLIPR2, THAP9-AS1,
THAP9, NLRX1, ABCG4, NHERF4, HINFP, UBE2D3, UGT2B7, NPFFR2, TTC36, TMEM25, STPG2, MTNR1B, EREG, TREH, PHLDB1, RUFY3, ANTXR2, CXCR5, BCL9L, ADH1C, BTC, RPL34-DT, PPAT, AASDH, PAICS,
ARL9, NOA1, POLR2B, SPINK2, SNORA8, SNORA1, SNORA32, SNORA18, MIR1304, SNORA40, TAF1D, SCARNA9, SNORA25, SNORD6, SNORD5, ANKRD17, BMPR1B, PRKG2, CNOT6L, CCNI, SEPTIN11, EGF, TBCK, SYT14P1, COPS4,
SEC31A, PIWIL4, SNCA, ANKRD49, MRE11, SMR3A, PANX1, GPR83, SMARCAD1, MPZL2, CD3E, CD3D, UBE4A, CD3G, ATP5MG, LOC100131626, KDM4E, KDM4D, CWC15, SRSF8, RAB38, SYTL2, UGT2A2, DRC12, IFT46,
ATOH1, ARHGEF38-IT1, PARM1, TRIM49C, BKGD, REST, HOPX, EXOC1, PDXDC1, LINC01094, CEP295, LOC550113, FAM47E-STBD1, THY1, C1QTNF5, RNF26, MFRP, USP2-AS1, USP2, TOPORS, TZMP1, NDUFB6, SMR3B, MCAM, MIR100,
MIRLET7A2, C11orf97, TRAPPC9, GRHL2, GRHPR, MPZL3, SCN4B, TYR, MTMR2, AMOTL1, EBLN3P, PPP3CA, UBTFL1, UGT2A1, FAM13A, SCN2B, SHROOM3, EPHA5, FXYD6, MIR4493, BSX, LOC341056, HSPA8, CRTAM, CLMP,
RAP1GDS1, IL10RA, SPMAP2L, BACE1-AS, BACE1, CEP164, RNF214, DEUP1, LOC644145, BANK1, MTHFD2L, TET2, MIR4476, CXCL13, RIGI, CES1, CBL, NOX4, PDLIM5, LIN54, TMPRSS11F, ACO1, FXYD2, FXYD6-FXYD2, FAT3,
OR8D4, OR6X1, OR4D5, OR6T1, JHY, BLID, MIR125B1, OR10S1, HECW1, VWA5A, TMEM225, OR8G2P, PCSK7, TAGLN, LOC100652768, OR6M1, PTPRM, CCDC82, JRKL, MIR1260B, CCDC83, FAM47E, TRIM29, KMT2A, OAF,
TLCD5, DPH1, OVCA2, MIR212, MIR132, TOMM5, FUT4, ZBTB5, HIC1, PKD1L2, TRMT10B, LEPROT, EXOSC3, AFF1, CLUH, JAML, OR1G1, OR1A2, SESN3, OR1D2, OR1A1, OR3A1, OR3A2, APOA4, LOC649133,
SIDT2, OR10G4, OR10G9, SPATA19, ZNF202, OR8B2, OR8B3, OR8B8, OR8D2, OR8G5, OR8G1, OR8B4, OR8D1, OR10G7, OR10G8, POU2F3, FYRD1, PANX3, SIAE, OR8B12, TBCEL, OR8A1, IGFBP7, SNORD91B, SNORD91A,
TSR1, SRR, MNT, SERPINF2, HEPN1, HEPACAM, SPA17, HNRNPD, SC5D, ESAM, NRGN, VSIG2, FBXO10, THYN1, ACAD8, JAM3, VPS26B, LEPR, MIR1253, PAFAH1B1, OR1E2, CEP126, ANGPTL5, OR1E1, OR3A3,
ASPA, SPATA22, CFAP300, OR1D4, MIR22HG, TLCD2, WDR81, MIR22, TMEM123, SIK3-IT1, APOA5, MIR100HG, ZPR1, APOC3, MSANTD4, MMP8, MMP1, MMP10, MMP27, MMP20, ROBO4, MMP3, WTAPP1, METTL16, SMCO4,
TRPV3, ENDOD1, RPA1, C11orf87, LOC643923, LOC100132078, ALKBH8, SLN, BHLHA9, TRARG1, AASDHPPT, B3GAT1, P2RX5, P2RX5-TAX1BP3, EMC6, TAX1BP3, SLC35F2, CCDC15, POLR1E, MIR4491, ATP2A3, MYBBP1A, GGT6, SPNS2, MSANTD2,
P2RX1, NECTIN1, MIR3920, CAMKK1, NCAPD3, GLB1L3, HASPIN, CASP12, CASP4, SHPK, RTN4RL1, ARHGAP42, FAM95C, MYO1C, SCARF1, PRPF8, RILP, ACAT1, PITPNA-AS1, POGLUT3, BIRC2, BIRC3, INPP5K, BUD13, OR3A4P,
APOA1, ROBO3, PAFAH1B2, SHANK2, MMP12, CARD16, LINC01098, DDI1, IGSF9B, MIR4697, FDX1, ELMOD1, RDX, ARHGAP20, KBTBD3, LAYN, MIR34C, MIR34B, HOATZ, JRKL-AS1, TMEM218, DHX38, OR1D5, TECTA, SERPINF1,
POU2AF2, COLCA1, TMPRSS13, POU2AF1, POU2AF3, CARD17P, CARD18, ALDH1B1, IGFBPL1, CASP1, SLC43A2, GPRC5A, ATM, CRK, CUL5, NPAT, MMP13, GLB1L2, DCUN1D5, DDX10, FEZ1, MMP7, SMYD4, TEX12, IL18,
PIH1D2, NKAPD1, GRAMD1B, ZC3H12C, CRYAB, FDXACB1, DLAT, C11orf52, DIXDC1, HSPB2-C11orf52, HSPB2, FAM201A, SRP72, IGFBP7-AS1, SGSM2, PIMREG, AIPL1, ZCCHC7, BTG4, HPGDS, VMO1, PSMB6, PLD2, C17orf107, GLTPD2,
MINK1, CHRNE, TM4SF5, ENO3, INCA1, CAMTA2, GP1BA, PFN1, RNF167, SLC25A11, SPAG7, SLC52A1, FRMPD1, SLC25A51, KIF1C, NCBP3, CTNS, ALG9, PPP2R1B, MRM3, CASP5, C11orf65, HYLS1, PUS3, PATE4,
STT3A, ACRV1, PATE1, PATE2, CHEK1, PATE3, MIR4693, ADAMTS3, TMPRSS4, YWHAE, BCO2, PLET1, SDHD, TIMM8B, ZNF594, USP6, TSPAN5, SMG6, PTS, ARHGEF38, CFAP68, ZNF232, MIR3167, KIRREL3-AS3, GTPBP10,
RPAIN, MIS12, DERL2, LOC728392, C1QBP, LOC643733, RABEP1, DCAF10, ALOX15P1, C17orf100, MIR4520-1, MIR4520-2, YAP1, LINC00900, ZMYND15, MED11, CXCL16, ARRB2, SLC13A5, LOC100128239, ANKRD18A, SIK2, DBIL5P, GEMIN4, TLCD3A,
GRIA4, RPUSD4, DDX25, SIRAL1, SRPRA, FOXRED1, RAB39A, EI24, GLOD4, EXPH5, ANKK1, NCAM1-AS1, TMPRSS5, PRR20A, PRR20B, PRR20C, PRR20D, PRR20E, SIK3, LIAT1, MIR548G, GSEC, KIAA0753, TXNDC17, MED31,
B3GAT1-DT, ELOVL6, MIR4301, PITPNM3, CYB5D2, PELP1, SMTNL2, RFLNB, CLDN25, RYR2, PPA2, TIRAP, CDON, ST3GAL4, NPSR1-AS1, PTPN13, TTC12, ADAMTS15, KIRREL3-AS2, ANKFY1, DCPS, CADM1, ZBTB44, WSCD1, ST14,
UBE2G1, NUP88, ARHGEF12, SLC37A2, NXPE2, SCD5, XAF1, HTR3A, ZW10, NFRKB, APLP2, TMEM45B, USP28, PRDM10-DT, SLC25A35, ARHGEF15, RANGRF, RNF222, RPL26, PITPNA, PRDM10, LOC100128288, KRABD2, SCIMP, SPDYE4,
CCDC42, SENCR, KCNJ1, NLRP1, ZFP3, BACC1, BCL6B, MIR497, RNASEK, MIR195, SLC16A11, SLC16A13, ALOX12, LOC100506713, RNASEK-C17orf49, MIR497HG, CLEC10A, TIMM22, ASGR2, FBXO39, ZZEF1, PLSCR3, ACADVL, MIR324, ELP5,
PHF23, DVL2, CTDNEP1, GABARAP, CLDN7, SLC2A4, ASGR1, YBX2, FRAS1, MFSD6L, HTR3B, VAMP2, ALOX12P2, BORCS6, MIR4521, NLGN2, TMEM256-PLSCR3, TMEM256, REXO2, HLA-A, TMEM107, CNTROB, NDEL1, LY75, FLI1,
LY75-CD302, DOC2B, LOC100130950, TNFSF13, TNFSF12, TNFSF12-TNFSF13, KCNJ5-AS1, TRAPPC1, SNX19, CELA3A, NXPE4, CCDC158, KCNAB3, SCARNA21, CHD3, LOC284023, SLC35G6, POLR2A, GUCY1A2, TNK1, GPS2, EIF5A, NEURL4, ACAP1, UBASH3B,
NNMT, DLG4, ADGRL3, TRPV1, MIR3183, PIK3R5, PIK3R6, TMEM88, KDM6B, NAA38, CYB5D1, PER1, AURKB, CHRNB1, RPL29P2, SPEM2, SPEM1, TMEM102, FGF11, ARHGAP32, TEKT1, HES7, ALOX12B, MIR4314, MYH10,
GUCY2D, ALOXE3, LOC284009, PFAS, ADAMTS8, EFNB3, MAST4, MAGOH2P, SCO1, ADPRM, MYH3, CTNND2, ZBTB4, FBXO31, CFAP299, CFAP52, TMEM95, KCNJ5, LINC00324, CTC1, TENM4, SORL1, C11orf71, RPS6KA2, TMEM220,
BARX2, LINGO2, ZBTB16, NXPE1, RBM7, ALOX15B, WRAP53, SMIM35, MYH1, SNORD10, SNORA67, SNORA48, EIF4A1, SENP3-EIF4A1, SENP3, KCTD11, DHX33, PIRT, TMEM238L, DRD2, PDGFD, ABCG2, GLP2R, TRPC6, MYH4,
LOC401134, DSCAML1, NCAM1, MPDU1, CD68, SPNS3, PGR, MYH13, JAK1, TP53AIP1, ITGAE, RIMS2, SOX15, RCVRN, RAP1GAP2, MYH2, NRG1, DHRS7C, UGT2B15, DNAH2, VPS53, DYNC2H1

Gene list: SNU886
cell line derived from liver (Cancer Cell Line Encyclopedia)
